Phenotype: pale ommatidium
Species: Drosophila melanogaster
Database: FlyBase phenotype annotations (phenotypic class, or the anatomical structure affected)
Description: Ommatidial subtype with stochastic distribution throughout the retina, making up about 30% of all non-dorsal margin ommatidia. This ommatidial subtype is specialized to detect shorter wavelengths (near UV + blue) than yellow ommatidia.
Identifier: FBbt:02000002
Parent terms: is a ommatidium
Child terms with annotated genes: photoreceptor cell R8 of pale ommatidium (8); photoreceptor cell R7 of pale ommatidium (2)

Genes whose perturbation gives this phenotype (3):
- rho (rhomboid): rho<PΔ5> (somatic clone) PMID:19261861
- sev (sevenless): sev<14> PMID:19261861
- ss (spineless): ss<D115.7> (ectopic) PMID:16525464; ss<D115.7> (ectopic, somatic clone) PMID:16525464

Further genes annotated to more specific terms (6):
- hpo (hippo)
- melt (melted)
- BEAF-32 (Boundary element-associated factor of 32kD)
- sav (salvador)
- Egfr (Epidermal growth factor receptor)
- wts (warts)
